ear morphogenesis
Rattus norvegicus, Gene Ontology annotations

The process in which the anatomical structures of the ear are generated and organized. The ear is the sense organ in vertebrates that is specialized for the detection of sound, and the maintenance of balance. Includes the outer ear and middle ear, which collect and transmit sound waves; and the inner ear, which contains the organs of balance and (except in fish) hearing. Also includes the pinna, the visible part of the outer ear, present in some mammals.

Identifier: GO:0042471
Synonyms: hearing organ morphogenesis
Parent terms: is a embryonic organ morphogenesis; is a sensory organ morphogenesis; part of ear development
Child terms with annotated genes: inner ear morphogenesis (127); outer ear morphogenesis (9); middle ear morphogenesis (27)
Aspect: biological process
Evidence codes: IEA electronic annotation; ISO sequence orthology

Genes annotated directly (1):
- Nipbl (NIPBL, cohesin loading factor): involved in, IEA; ISO

Genes annotated directly: acts upstream of or within, ISO (4):
Chd7 Wdr19 Tbx1 Gjb6

Further genes annotated to more specific terms (147):
A2ml1 Abr Aldh1a3 Ankrd24 Atoh1 Atp2b2 Atp6v1b1 Atp8a2 Bcr Bloc1s5 Cdh23 Celsr1 Chrna9 Clic5 Clrn1 Clrn2 Col11a1 Col2a1 Cthrc1 Dlx5 Dlx6 Dvl1 Dvl2 Dvl3 Edn1
Ednra Efna2 Enpp1 Ephb2 Eya1 Eya4 Fgf10 Fgf3 Fgf8 Fgf9 Fgfr1 Fgfr2 Foxg1 Foxi1 Frzb Fzd2 Fzd3 Fzd6 Gas1 Gata2 Gata3 Gbx2 Gfi1 Gli2 Grhl3
Grxcr1 Grxcr2 Gsc Hesx1 Hmx2 Hmx3 Hoxa1 Hoxa2 Hpn Insig1 Insig2 Itga8 Kcnq1 Kcnq4 Lhfpl5 LOC100360522 Lrig1 Lrig3 Mafb Mapk1 Mapk3 Mir96 Msx1 Myc Myo15a
Myo3a Myo3b Myo6 Myo7a Naglu Nectin1 Nectin3 Neurog1 Nherf1 Nkx3-2 Nog Nr4a3 Ntn1 Osr1 Osr2 Otop1 Otx1 Otx2 Pax2 Pax8 Pcdh15 Pdzd7 Pls1 Pou3f4 Pou4f3
Prkra Prrx1 Prrx2 Ptk7 Ptprq Rac1 Rest Ripor2 Ror2 Rpl38 Rplp1 Scrib Six1 Six2 Six4 Slc44a4 Slitrk6 Sobp Sod1 Sox2 Sox9 Sparc Spry2 Strc Tbx18
Tbx2 Tbx3 Tcap Tecta Tfap2a Tifab Tmie Tprn Triobp Tshr Tshz1 Ttc39c Ush1c Ush1g Vangl2 Wdpcp Whrn Wnt1 Wnt3a Wnt5a Zeb1 Zic3
